ZNF91 (zinc finger protein 91)
Homo sapiens, ChEA3, Enrichr query co-occurrence library

Content: the 300 genes that most often appear with the factor in gene lists submitted for enrichment analysis

Co-occurring genes (296):
NCOA3, AURKB, TXNIP, EGR1, BHLHE40, LRIG1, KLHL24, PXDN, DDIT4, FOS, CTDSP2, HOOK2, ITM2C, TRAF3, GNPDA1, CREBRF, CHD9, ANKRD12, PIK3R1, LCOR, PCDHB16, VIM, ATRX, CHD6, RGS2,
ZNF83, PRKACB, PCMTD1, DDR2, WSB1, SERPINB8, NFIB, JMJD1C, HMGB2, SGK1, ZNF493, ARID5B, TUBA1A, IRS2, NBEA, ZBTB20, CDKN1A, DPYSL2, HOOK1, SPARC, TOP2A, ADD3, BTG2, ATP1B1, SYTL2,
ID2, JUN, NDRG1, SLC38A1, ZNF43, DUSP6, RHOB, THBS1, INSIG1, ID3, MLF2, SELENOP, TCF7L2, ID1, TP53INP1, SOX4, RHOBTB3, DUSP12, PDPK1, EFEMP1, TTC3, SATB1, PRNP, LUC7L3, NRIP1,
CITED2, LPP, ANK3, HMGCS1, ATM, PRKCSH, COLEC11, ZNF675, PDCD4, PHIP, ATOSA, IGFBP3, ANXA1, TOB1, NREP, BAZ2B, HSPH1, TSC22D3, CCN2, N4BP2L2, EPRS1, RETREG1, BBX, CNTN1, TGFBR3,
POLR1G, PBX1, CCND2, PSD3, GPNMB, MAP1B, MKI67, MYC, ASPM, FAT1, ZMAT3, SORL1, RRM2, MTCH1, IGFBP5, B2M, CSTB, HIF1A, BRWD1, DST, KLF6, AKAP12, CLU, AKAP9, SESN1,
HNRNPU, SLC38A2, MAN1A1, VPS13C, TGFBI, TSC22D1, PABPC1, ZNF292, FKBP5, ZNF254, BTG1, BCL6, PJA2, BMPR2, GDF15, RND3, DDX17, TMT1A, FN1, PNISR, CCND1, CXCL10, UGP2, H1-2, HOOK3,
HSPA8, HSP90AA1, GLRX, CENPF, GCC2, IFIT1, SLC2A3, ANXA2, ALCAM, POLR1B, VCAN, NR3C1, HECA, HSPB1, BPTF, IFITM3, AHNAK, S100A10, NUCB2, MARCKS, AHR, NFKBIA, SSBP2, ADM, TIMP2,
SYNE2, NIBAN1, MEST, TSPAN13, BASP1, ACTA2, EFNA2, MEF2C, BNIP3L, CELSR1, MGAT4A, CHST15, YPEL5, ABCA1, FZD9, SLC7A5, SH3BGRL, GOLGB1, METAP2, JUNB, ANXA3, TFRC, FTH1, SLC22A5, ZNF302,
PLCB4, ZFHX3, CIRBP, CXCR4, IQGAP2, TRIM2, PHLDA1, PTP4A3, SERINC1, MBNL1, CA2, CDK1, MRPS7, NIPBL, ZNF148, TNS3, ZNF430, ARL4C, PLPPR3, CHEK2, IL6ST, ZNF253, ACTB, GABARAPL1, TOP2B,
CEBPD, FSTL1, CD44, RB1CC1, ERBIN, EIF4A2, MT2A, SMIM29, LMNB1, CFLAR, GLUL, PKIA, CKB, COL3A1, MRPS12, LGALS1, VPS13A, NFIA, SYNE1, CYFIP2, H2BC5, MT1X, STAT1, PIGU, CCNG2,
KCTD12, IER3, SETBP1, FTL, UBL3, TIMP1, F2R, PPP1R15A, GATD3, CRIM1, HSPA1A, PLPP3, ACSL1, KTN1, LIFR, SEMA3C, CPE, MTUS1, TMPO, TRPS1, IFIT3, IFI6, CPA4, MBD1, DACH1,
ZNF107, CCNA2, GBP2, TMEM123, ITGB8, ENC1, ZNF117, MYCBP2, FLNB, FNDC3B, KMT2C, ARID4A, MCM6, DENND1B, SESN3, RTN4, PBK, MCM3, CAMK2N1, HERPUD1, DAB2
